Set: PMC5484972-main.nxml--NRSF_REST
Species: Homo sapiens
Database: Harmonizome dataset Rummagene Transcription Factor Associations 2026
Study: PMC5484972
Set type: transcription factor
Association: gene-transcription factor associations from automated text-mining of biomedical literature
Measurement: association by text-mining

Genes (66):
- VDAC3 (voltage dependent anion channel 3)
- IDH3B (isocitrate dehydrogenase (NAD(+)) 3 non-catalytic subunit beta)
- AP2M1 (adaptor related protein complex 2 subunit mu 1)
- IMMT (inner membrane mitochondrial protein)
- DDX1 (DEAD-box helicase 1)
- CFDP1 (chromatin remodeling protein CFDP1)
- RCN2 (reticulocalbin 2)
- NRDC (nardilysin convertase)
- TP53 (tumor protein p53)
- PRDX2 (peroxiredoxin 2)
- NCOR1 (nuclear receptor corepressor 1)
- FSTL1 (follistatin like 1)
- NXF1 (nuclear RNA export factor 1)
- YBX1 (Y-box binding protein 1)
- GTF3C6 (general transcription factor IIIC subunit 6)
- KTN1 (kinectin 1)
- TSPAN3 (tetraspanin 3)
- SND1 (staphylococcal nuclease and tudor domain containing 1)
- NDUFA10 (NADH:ubiquinone oxidoreductase subunit A10)
- GSK3B (glycogen synthase kinase 3 beta)
- PRCP (prolylcarboxypeptidase)
- YEATS4 (YEATS domain containing 4)
- PCNP (PEST proteolytic signal containing nuclear protein)
- TOMM22 (translocase of outer mitochondrial membrane 22)
- CNN3 (calponin 3)
- CBX3 (chromobox 3)
- RHOA (ras homolog family member A)
- SNRNP70 (small nuclear ribonucleoprotein U1 subunit 70)
- DHX15 (DEAH-box helicase 15)
- MDH2 (malate dehydrogenase 2)
- GTF2A2 (general transcription factor IIA subunit 2)
- SNRNP200 (small nuclear ribonucleoprotein U5 subunit 200)
- CDK11B (cyclin dependent kinase 11B)
- HDAC2 (histone deacetylase 2)
- FOXF2 (forkhead box F2)
- REST (RE1 silencing transcription factor)
- TPR (translocated promoter region, nuclear basket protein)
- PPP4R2 (protein phosphatase 4 regulatory subunit 2)
- TAF13 (TATA-box binding protein associated factor 13)
- VIM (vimentin)
- RTN4 (reticulon 4)
- TUBB6 (tubulin beta 6 class V)
- STRAP (serine/threonine kinase receptor associated protein)
- NRBP1 (nuclear receptor binding protein 1)
- BRD2 (bromodomain containing 2)
- POMP (proteasome maturation protein)
- SLC25A3 (solute carrier family 25 member 3)
- FZD1 (frizzled class receptor 1)
- NARS1 (asparaginyl-tRNA synthetase 1)
- PSMB5 (proteasome 20S subunit beta 5)
- HNRNPH1 (heterogeneous nuclear ribonucleoprotein H1)
- FKBP10 (FKBP prolyl isomerase 10)
- ITSN2 (intersectin 2)
- ANAPC5 (anaphase promoting complex subunit 5)
- RNF4 (ring finger protein 4)
- CALD1 (caldesmon 1)
- ATP5F1B (ATP synthase F1 subunit beta)
- EIF5 (eukaryotic translation initiation factor 5)
- CALU (calumenin)
- DDX3X (DEAD-box helicase 3 X-linked)
- NSMCE2 (NSE2 SUMO ligase component of SMC5/6 complex)
- SETD5 (SET domain containing 5)
- DLD (dihydrolipoamide dehydrogenase)
- CXCL12 (C-X-C motif chemokine ligand 12)
- SDCBP (syndecan binding protein)
- LGALS1 (galectin 1)
